Phenotype: abnormal hair cell mechanoelectric transduction
Species: Mus musculus
Database: Mouse Genome Informatics, Mammalian Phenotype annotations of single-gene genotypes
Description: anomalous conversion of mechanical energy into electric(al) energy by sensory cells, such as auditory and vestibular hair cells, required for auditory sensation
Identifier: MP:0004431
Parent terms: is a abnormal hair cell physiology

Genes whose perturbation gives this phenotype (14):
- Adgrv1 (adhesion G protein-coupled receptor V1): Adgrv1<tm1Pwh>/Adgrv1<tm1Pwh> PMID:16775142; Adgrv1<tm1Msat>/Adgrv1<tm1Msat> PMID:17567809
- Atp2b2 (ATPase, Ca++ transporting, plasma membrane 2): Atp2b2<dfw>/Atp2b2<dfw> PMID:17234811; Atp2b2<tm1Ges>/Atp2b2<tm1Ges> PMID:17234811
- Baiap2l2 (BAI1-associated protein 2-like 2): Baiap2l2<tm1b(EUCOMM)Hmgu>/Baiap2l2<tm1b(EUCOMM)Hmgu> PMID:33151556; Baiap2l2<em1Pgg>/Baiap2l2<em1Pgg> PMID:33151556
- Cdh23 (cadherin related 23 (otocadherin)): Cdh23<tm1.2Ugds>/Cdh23<tm1.2Ugds> PMID:21436032
- Cib2 (calcium and integrin binding family member 2): Cib2<tm1.1Aela>/Cib2<tm1.1Aela> PMID:29084757; Cib2<em1Xuzg>/Cib2<em1Xuzg> PMID:29255404
- Clrn2 (clarin 2): Clrn2<mpc169H>/Clrn2<mpc169H> PMID:31448880
- Pcdh15 (protocadherin 15): Pcdh15<em1Zma>/Pcdh15<em1Zma> PMID:34751129
- Pdzd7 (PDZ domain containing 7): Pdzd7<tm1a(EUCOMM)Wtsi>/Pdzd7<tm1a(EUCOMM)Wtsi> PMID:24334608
- Pls1 (plastin 1 (I-isoform)): Pls1<tm1Fri>/Pls1<tm1Fri> PMID:25124451
- Ptprq (protein tyrosine phosphatase receptor type Q): Ptprq<tm1Bow>/Ptprq<tm1Bow> PMID:14534255; Ptprq<tm2Bow>/Ptprq<tm2Bow> PMID:14534255
- Tecta (tectorin alpha): Tecta<tm1Gpr>/Tecta<tm1Gpr> PMID:11087000
- Tmc1 (transmembrane channel-like gene family 1): Tmc1<tm1.1Ajg>/Tmc1<tm1.1Ajg> PMID:22105175
- Ush1c (USH1 protein network component harmonin): Ush1c<dfcr>/Ush1c<dfcr> PMID:19447093
- Ush1g (USH1 protein network component sans): Ush1g<tm1.2Ugds>/Ush1g<tm1.2Ugds> PMID:21436032
